Organism: Xenopus laevis
Source: Alliance of Genome Resources disease annotations
Evidence codes: IEA electronic annotation

Associated genes (2):
- chd1.L (chromodomain helicase DNA binding protein 1 L homeolog): implicated via orthology, IEA based on CHD1 (Hsa)
- chd1.S (chromodomain helicase DNA binding protein 1 S homeolog): implicated via orthology, IEA based on CHD1 (Hsa)

Disease: Pilarowski-Bjornsson syndrome
An autosomal dominant intellectual developmental disorder characterized by delayed development, impaired intellectual development, speech apraxia, and mild dysmorphic features that has material basis in heterozygous mutation in the CHD1 gene on chromosome 5q.
Identifier: DOID:0070757
Synonyms: CHD1-RELATED CONDITION; developmental delay and speech apraxia with or without seizures; PILBOS
Parent terms: is a autosomal dominant intellectual developmental disorder; is a syndrome
